heparan sulfate proteoglycan binding (GO:0043395)
Mus musculus, miEAA, GO Annotations indirect mature

microRNAs (61):
- mmu-miR-100-5p
- mmu-miR-105
- mmu-miR-106a-5p
- mmu-miR-124-3p
- mmu-miR-129-5p
- mmu-miR-135a-5p
- mmu-miR-150-5p
- mmu-miR-15a-5p
- mmu-miR-16-5p
- mmu-miR-17-5p
- mmu-miR-181a-5p
- mmu-miR-1894-5p
- mmu-miR-1896
- mmu-miR-190a-5p
- mmu-miR-1938
- mmu-miR-1971
- mmu-miR-1981-5p
- mmu-miR-19b-3p
- mmu-miR-200b-3p
- mmu-miR-207
- mmu-miR-20a-5p
- mmu-miR-291a-3p
- mmu-miR-294-3p
- mmu-miR-295-3p
- mmu-miR-29a-3p
- mmu-miR-302a-3p
- mmu-miR-302b-3p
- mmu-miR-302d-3p
- mmu-miR-3065-5p
- mmu-miR-3087-3p
- mmu-miR-3110-5p
- mmu-miR-329-3p
- mmu-miR-340-5p
- mmu-miR-342-3p
- mmu-miR-343
- mmu-miR-3470b
- mmu-miR-3473c
- mmu-miR-34b-5p
- mmu-miR-362-3p
- mmu-miR-377-3p
- mmu-miR-466d-5p
- mmu-miR-466f-3p
- mmu-miR-466i-5p
- mmu-miR-466k
- mmu-miR-466l-5p
- mmu-miR-466q
- mmu-miR-467b-5p
- mmu-miR-467f
- mmu-miR-5125
- mmu-miR-5127
- mmu-miR-541-5p
- mmu-miR-544-5p
- mmu-miR-546
- mmu-miR-6365
- mmu-miR-669c-3p
- mmu-miR-675-3p
- mmu-miR-7073-3p
- mmu-miR-712-5p
- mmu-miR-7b-5p
- mmu-miR-99a-5p
- mmu-miR-99b-5p
